HP_SMOOTH_PHILTRUM
Homo sapiens, MSigDB 2026.2.Hs, Human Phenotype Ontology

Smooth philtrum. Flat skin surface, with no ridge formation in the central region of the upper lip between the nasal base and upper vermilion border. [PMID:19152422]

Exact source: HP:0000319

Members (218):
ZNF292, GTF3C3, RNU4-2, SRRM2, SMARCA2, ATP6V0A2, PRIM1, STEEP1, NALCN, ESAM, KDM5B, PUF60, THOC6, DYM, PTPRF, TASP1, FOXG1, HOXB1, SATB2, SUMF1, PAN2, TMEM94, CHD8, CNTNAP2, STAG2,
CDK10, CLIC2, SATB1, HIVEP2, UNC13A, MAPK1, ELFN1, SMS, PUS7, MSL3, SLC25A24, PIGN, KDM5A, PKDCC, SMG8, USP9X, XPO1, TAF4, UGDH, ORC4, CDC42, TRRAP, ATP6V1E1, CTNNB1, ACER3,
FLCN, COL3A1, SON, FASTKD5, PIGU, PYCR2, RTTN, KIF26A, DYRK1A, SEC23A, CSNK2B, NBN, EMILIN1, RAP1B, BBS2, PIGQ, EBP, POLR3A, PIK3CA, ATG7, SETD5, MAU2, ANKRD17, GNE, ZPR1,
DPM1, AHDC1, ADAMTSL2, KIF15, POLR3GL, AP3D1, IGF1R, RERE, KMT2D, CERT1, MEIS2, ZC4H2, ZNF699, RECQL, IRX5, HNRNPU, NSUN2, RPL10, FEM1B, AFF3, TGFB3, ZFX, CREBBP, TBL1XR1, SIN3A,
GAD1, ATP9A, IFIH1, GJA5, RAI1, MAB21L1, EBF3, EXOC2, FBXO11, WDR35, COG7, NUP107, CANT1, PAX3, WDR37, BCL11A, CDK13, KDM6B, ZMIZ1, SLC45A1, KDM5C, ZNF148, TRIM8, ATXN7L3, WDR19,
H4C5, FBN1, QRICH1, SYT1, NIPBL, ZBTB18, PRDX1, TCP1, ALG9, PTBP1, DIS3L2, MSL2, RAD21, PACS1, ATP6V1A, WBP4, GJA8, TUBGCP2, MED12, THUMPD1, SPOP, RAP1GDS1, SMPD4, ASH1L, TRAPPC9,
FLNA, MDGA2, COG1, TMEM147, CD96, PLAA, MID1, JARID2, PGM2L1, CDC42BPB, CDH2, SPTBN1, AP3B1, UBE3B, KIF7, DHPS, PPP2R3C, UGGT1, FRA10AC1, RHOBTB2, ADSL, CEP295, MMACHC, HNRNPC, MAF,
JKAMP, FLI1, MKS1, BCR, NOTCH3, THSD1, ANKRD11, DHX9, PPP1CB, ADNP, PIGB, MAN1B1, REL, TRPS1, EXOSC1, DONSON, GOLGA2, EP300, TPR, TTI1, MARS2, DDX6, MED13, DHX30, IFT140,
TRIP12, CCBE1, CASK, FAR1, LEMD2, KDM6A, SMC3, TBX1, FBXL4, CRKL, MTOR, SMC1A, AASS, H3-3A, UNC80, ABL1, MYOD1, DOT1L
